# mitotic domain 2

Organism: Drosophila melanogaster
Source: FlyBase phenotype annotations (phenotypic class, or the anatomical structure affected)

Bilaterally symmetric mitotic domain that includes ventral cells immediately anterior to the cephalic fold and a contiguous stripe of cells that extends dorsally along the anterior face of the cephalic fold.

Genes whose perturbation gives this phenotype (2):
- eve (even skipped): eve<3> PMID:9367430
- trbl (tribbles): trbl<EP1119> PMID:10850493

Identifier: FBbt:00000061
Synonyms: mitotic domain delta14-2
Parent terms: is a mitotic domain; part of stage 7 embryo; part of stage 8 embryo
